Curated Gene Ontology annotations of one organism
Evidence codes: IDA direct assay

extracellular region (cellular component, GO:0005576)
- C0HLR6 (Beta-toxin Rc1): located in, IDA PMID:32973807

venom-mediated inhibition of voltage-gated sodium channel activity (biological process, GO:0044493)
- C0HLR6: involved in, IDA PMID:32973807

sodium channel inhibitor activity (molecular function, GO:0019871)
- C0HLR6: enables, IDA PMID:32973807

toxin activity (molecular function, GO:0090729)
- C0HLR6: enables, IDA PMID:32973807

Organism: Rhopalurus crassicauda
